# Muenke syndrome

Organism: Homo sapiens
Source: GenCC gene-disease validity submissions

Genes (1):
- FGFR3 (fibroblast growth factor receptor 3): definitive (autosomal dominant, Ambry Genetics); definitive (autosomal dominant, ClinGen) PMID:9042914 PMID:9600744; strong (autosomal dominant, Genomics England PanelApp); strong (autosomal dominant, Labcorp Genetics (formerly Invitae)) PMID:9042914 PMID:9279753; 3 more

Identifier: MONDO:0011274
